# cerebellar granule cell precursor proliferation

Organism: Macaca mulatta
Source: Gene Ontology annotations
Aspect: biological process
Evidence codes: IEA electronic annotation

The multiplication or reproduction of neuroblasts that will give rise to granule cells. A granule cell is a glutamatergic interneuron found in the cerebellar cortex.

Genes annotated directly (3):
- ATF5 (activating transcription factor 5): involved in, IEA
- SHH (sonic hedgehog signaling molecule): involved in, IEA
- RORA (RAR related orphan receptor A): involved in, IEA

Identifier: GO:0021930
Parent terms: is a cell proliferation in external granule layer
